Organism: Mus musculus
Source: Rat Genome Database disease ontology annotations
Evidence codes: IMP mutant phenotype; ISO sequence orthology

Genes annotated directly (2):
- Nkx2-5 (NK2 homeobox 5): IMP PMID:11457872
- Ryr2 (ryanodine receptor 2, cardiac): ISO from ClinVar PMID:23861362

Further genes annotated to more specific terms (6):
- Popdc2 (popeye domain containing 2)
- Tnni3k (TNNI3 interacting kinase)
- Lmna (lamin A)
- Scn5a (sodium channel, voltage-gated, type V, alpha)
- Scn1b (sodium channel, voltage-gated, type I, beta)
- Myh6 (myosin, heavy polypeptide 6, cardiac muscle, alpha)

Disease: Cardiac Conduction Defect
Identifier: DOID:9001836
Parent terms: is a Brugada syndrome
Child terms with annotated genes: Cardiac Conduction Defect, Nonspecific (3); Cardiac conduction disease with or without cardiomyoopathy (3)
